Papaya ringspot virus W: curated Gene Ontology annotations
Source: UniProt-GOA
Evidence codes: ISS sequence or structural similarity

host cell cytoplasm (cellular component, GO:0030430)
- P19724 (Genome polyprotein): located in, ISS
